# smoothened signaling pathway

Organism: Homo sapiens
Source: miEAA, miRPathDB GO Biological process mature

microRNAs (1):
hsa-miR-133b
